Factor: TBP (TATA-box binding protein) (part 9 of 9)
Species: Homo sapiens
Database: GTRD 20.06
Method: at least one ChIP-seq meta-cluster of the factor in the promoter, -1000 to +100 bp from the transcription start site

Bound genes, continued:
RNA5SP60, RPA2, RPP21, MARCHF10, GATAD2A, P3H2-AS1, NSUN5, FKBP10, SP1, ENSG00000257246, LOC100505942, MAPKAP1, ZSWIM1, IGF1, IQGAP2, B3GNT3, LOC124900516, LINC02202, ENSG00000253961, USP19, RGS10, LIPT1, HSPA4, PROX1, ETV6,
ANAPC5, PCDH8, WWP1-AS1, EDDM13, ENSG00000245904, LOC100533631, AP2B1, INO80C, WWC3, ZDHHC8BP, KCNK2, U73169.1, ENSG00000274086, MTRF1, CREG2, FBXL18, DHX57, DNASE2, SLC25A10, ENSG00000259434, LOC101928924, HAVCR2, RTL9, HIST2H2AA3, ENSG00000237166,
E4F1, SPRY2, WDR3, TERC, SLC12A5-AS1, SUPV3L1, LAMA3, LIAS, PEX39, DNM2, LINC00620, LOC105371240, ENSG00000255073, RN7SKP281, ARL5AP3, ENSG00000259348, ARHGAP4, STMN3, ENSG00000280904, TUB-AS1, LOC101929270, ENSG00000148362, MED6, DPYD, FZD10-AS1,
POGZ, OAS3, CHRNA2, AC013472.3, ENSG00000279799, MIR190B, ENTPD7, MIR548W, RPS29, LOC729707, ENSG00000213344, MAPK6, ARFGAP3, H1-2, ARFGAP2, ENSG00000228816, SERINC2, SOX8, DNAJC10, TRIM52, ZNF487, GDI1, TCP11L2, TUBA1C, NOP16,
RNF32-AS1, ENSG00000260213, ESRP2, L34079.3, AC097358.2, HIKESHI, CYB5A, FAU, CAMK2G, ENSG00000283403, BRWD1P3, CDK14, MIR5700, RN7SL477P, GIRGL, RNU5E-4P, IMP4, TUSC3, PRR27, RPS13P7, RPL21P29, NSD1, HACL1, PNP, SLC27A5,
AL021578.1, ENSG00000249522, TRMT11, MCRS1, CFAP46, MIR5093, SCAF8, TLCD4, RNFT1-DT, WNK4, PLA1A, EXOC3L2, B4GAT1-DT, GNPAT, ADAMTS12, TMEM184A, SIPA1L1, CCNF, CD58, MIR4479, PRDM14, ZNF559-ZNF177, AC067747.1, SAMMSON, ENSG00000251775,
AC027682.6, MARK3, GCGR, HCP5, ENSG00000254842, MTMR7, AC006159.1, DRC11L, AUTS2, CATSPER2P1, B9D1, AL138831.1, TRAJ31, ENSG00000226944, FSIP1, ENSG00000283652, INIP, PA2G4, STEAP1B-AS1, GALNS, DCLRE1C, H3C13, EXOSC9, AL034374.1, COL9A3,
FAR1, PEAR1, MOB1A, ENSG00000182625, FZD10, NDUFV3, FABP3, LINC01036, ENSG00000212051, PER3, ST3GAL3, SYNRG, AL359182.1, SEPTIN4, AC009086.2, ZBTB10, ENSG00000224916, WARS1, KBTBD11, TNFRSF10D, SMYD3, C1QBP, GSTM2, PRUNE1, LYPD3,
AC007656.2, FOXH1, CTDP1, ACADVL, USO1, POLR1F, ITSN2, PPP6R2, AC004637.1, PRAME-AS, COL6A1, MIMS2, KANK3, SYNJ2, TRIM62, PNISR, LSM5, RPF2, CRYZL2P-SEC16B, SNORD12C, EEF1A1, ENSG00000270605, LOC105372710, LITATS1, RBP4,
CLIP2, ENSG00000216687, UNC13D, TBX1, AC104984.5, TMT1A, ENSG00000279126, AC034102.4, CCNYL1, ENSG00000103832, AC091820.2, TLCD5, MT-ND4, PHPT1, PTOV1-AS1, SIRPG, GPNMB, ENSG00000264345, ENSG00000215158, MKS1, ENSG00000255369, MYL11, ACYP2, GXYLT1, UBE2Q2,
ENSG00000226756, RN7SL390P, ENSG00000265118, RBM5, TM4SF18-AS1, ZNF414, ZC3H12A, TBX3, ENSG00000279227, PCNP, ARL6IP6, CD38, FOXD3-AS1, ZNF766, AJ003147.1, TDH-AS1, AC104389.5, XPA, ENSG00000230501, AC009542.1, B3GNT9, RERE, RN7SL223P, NUDCD2, THEM6,
LEPR, TMEM234, ZNF232, ENSG00000263917, RNU2-64P, AP001439.1, TTC12, ENSG00000251513, UNK, TMEM132D-AS1, AC064836.3, LRRC43, FGL1, WDR91, LNC-LBCS, KCNH6, TMEM143, AP001267.2, KIFBP, PLEKHG4, DIS3L2, TDP2, CES4A, MAP3K6, FZD8,
ACVR2B-AS1, ENSG00000262316, ENSG00000267360, NOX1, ITGA9-AS1, MTCO1P3, RNVU1-4, ENSG00000224727, ENSG00000196741, MIR6737, CENPK, MYH7B, AL139023.1, RNF185, PSME3IP1, UCP1, FAM157D, AP005131.2, COX20, ENSG00000254518, C2orf42, SFR1, SLC40A1, PAICS, ALKBH3-AS1,
FBXO8, AC137630.3, WNT5B, CNTN6, CDH23, ATP5MF-PTCD1, SCARA3, SLC52A3, TEX11, H3-3A, BCKDHA, PIN1-DT, ROCK1, FLT3LG, TJP1, ZNF597, GPSM1, NINJ2, ENSG00000254367, METTL17, SHMT2, OR7M1P, GBA1, DUXAP1, BRPF3,
VWA8-AS1, ENSG00000250731, KAT6B, ENSG00000260776, ZNF605, ENSG00000214144, ENSG00000268083, GBF1, RAB36, MED20, ENSG00000230731, ADGRD1, LRFN4, DDX3X, LRG1, DHRS2, IGFLR1, LINC02112, HM13-AS1, NRSN1, AC026691.1, RHOBTB2, PRPF4, RASGRF2, ITGB1BP1,
AC009478.1, UBE2G2, CCL25, LINC01201, MYPN, STK31, HLA-DPA1, PAFAH1B3, AC107072.1, CTC1, PIDD1, ZYG11A, AC022098.4, HOXB13, MDFIC, MOCOS, TRAPPC8, STAT4, AL136982.7, TPTE2-AS1, ZNF596, NAT9, SNHG18, TMEM120B, SERPINB8,
ENSG00000275981, CLDND1, HIVEP1, GOSR2, AZGP1P1, PTK7, BSN, TMEM183A, PTPN18, SLC17A7, MTMR14, ZNF445, KLHL29, SLC48A1, H4C13, TXLNG, ANKRD13B, APOL3, SLC38A7, ENSG00000238344, LOC780529, IKZF3, LOC107985792, BTG2, SYNE1,
LOC124900305, TBC1D22A, ENSG00000249345, GMEB1, LENG8-AS1, ENSG00000237436, ENSG00000229140, SERPINB9, DYNC2H1, AXDND1, ALDH9A1, ENSG00000259370, IDH3B, JHY, ENSG00000279446, RIC3-DT, TNIP2, RNU6-1006P, CASP4, USP47, AHSA2P, BNC2, ENSG00000229751, UTP11, ALDH3B1,
H2AL3, HEXIM1, METTL2B, RSPO2, CGB7, IDH1, MRPL50, LRRC37A11P, ERP44, ENSG00000259251, ENSG00000250770, FZD9, PRH1-PRR4, ENSG00000233454, UCK1, BTRC, AC104123.1, PRPF3, TLCD3A, ENSG00000256343, WASHC2C, MRPL10, BCRP3, ATF4, TAF2,
LOC101928628, LINC03002, ZNF514, ENSG00000275839, ENSG00000258504, AC015871.4, GALNT18-AS1, SYF2, NEK2-DT, TRAPPC2L, ENSG00000259132, FGFR3, TRIM5, MYT1, KCNE4, ACACB, MYOZ3, ANKRD11, DKK2, PCDH10-DT, WRNIP1, HSPA1A, AC002310.4, CNTNAP5-DT, ANXA2R-AS1,
SPTLC1, AL158835.2, MIX23, HAUS1, CIDECP1, MYO5B, TRIM34, ZCCHC8, AL161421.1, RRAS, CBLN3, MIR4795, LPGAT1-AS1, UFC1, STRAP, UBA6, PLK5, LOC105375589, APAF1, BIRC5, ADORA1, ZNF850, TBC1D16, ENSG00000267881, AP005328.1,
OCM, LOC646012, RNU6-205P, RAB5B, AC005562.1, LINC00933, WIF1, WDPCP, CUX1, GMPPB, FLAD1, AARS1, DEF6, MEF2D, ENSG00000224358, SATB2, MEI1, DNAJA3, PSMA2, MIR1302-4, ENSG00000255121, ENSG00000236603, MPV17L2, ADM5, AL162231.2,
RPS12P17, TTC39B, KPNA7, ZNF367, CIMIP6, PI16, MTSS2, CAB39L, MIR3166, SIRT1, LINC00339, SNTB2, PM20D2, ENSG00000100101, ENSG00000279879, CCDC66, RNMT, SLC4A5, ANKIB1, MBOAT1, FBXW11, CDK6-AS1, ENSG00000255835, VN1R65P, LMLN,
ENSG00000223935, HBD, SRPK2, PRRC2A, BRMS1, ZUP1, CIT, ZNF511-PRAP1, WNT11, MIR5087, SLC4A10, OSBPL7, ENSG00000243193, SLC25A39, TPR, TBC1D5, MAPK9-DT, AP000290.1, ENSG00000260281, RPS6KA2, AKAP1-DT, AC008622.2, GTF2A1, CSNK1G3, PDCD11,
HOXC13, Z97353.2, RPS17, OSGIN1, ARL14EP, CEACAM19, COA6, SRFBP1, ENSG00000235449, POLR3A, UGT2B4, HSD17B12, PLA2G2A, ACAA1, STK35, URM1, IL4R, KLHL21, ENSG00000274259, GDAP1, RNU1-108P, MAK, ENSG00000262728, RNASE7, IKZF4,
ABCC1, MECOM, BIK, LINC01273, TMEM217, TACR2, ZNF860, AC105020.1, IL27RA, CIPC, RNA5SP242, MIR223HG, RPL23AP79, ZNF826P, ZFYVE16, TMEM117, RANBP2, MISO1, ENSG00000116957, PCNX3, AC243829.1, LBX2-AS1, CRTC3, ATP6V1C1, SERHL,
COX8CP1, IQSEC2, PRPF8, PROM2, DMTF1-AS1, ENSG00000271002, SMCHD1, ENSG00000227036, TMEM139, ENSG00000267110, USP48, SMPD2, SERPINA1, RNF121, SEC61G, ENSG00000258325, UTP4, ANKRD37, C9orf72, ATCAY, NXF3, HTR1A, SULT1C4, ENSG00000262879, SCML4,
ZNF441, DHTKD1, HAUS3, ENSG00000176882, RNVU1-21, POU6F1, SH2D5, ENSG00000258743, MAGI2, VCF1, AP001172.2, CNTD1, ENSG00000279884, STK17B, ENSG00000230415, ENSG00000115239, AC106874.1, NACAD, NRG4, LRCH3, DPH5-DT, AC009093.6, ZDHHC2, RNU6-563P, OR52J1P,
ENSG00000260443, DIMT1, MFF-DT, TSC1, COPS5, POM121C, SCO1, AL121761.1, SPP1, LFNG, ANKRD36, ENSG00000263293, GYPC, BAZ2B, SF3B5, PLAGL1, OSBPL6, L3MBTL4, H2BC13, RFX1, LENEP, AC103987.2, MYL5, PDZK1IP1, ENSG00000280394,
H4C2, KCNT2, ENG, AC132872.1, TESK2, ASL, LIN52, AC008764.6, SAXO6, RNU6-822P, AL442128.2, AHSA1, MOGS, ST18, VWDE, TDG, MRPL28, AL592430.2, LRRK1, ZDHHC12, TTI1, ENSG00000266899, HOXB4, USP16, PTS,
ORC1, COBLL1, NOCT, PCBP1, DNAJC21, TTC39A-AS1, ENSG00000281010, ENSG00000260007, NEFM, ENSG00000227014, ZNF433, AXIN2, H2AZ2, AC020900.1, USP38-DT, MELTF-AS1, ENSG00000233737, ENSG00000255672, ENSG00000279283, ENSG00000250325, RNU6-395P, STUB1-DT, TMBIM7P, CEBPZ, PPIL1,
ABHD5, AL031848.2, L3MBTL1, LMTK1, ENSG00000239569, COX6CP7, ENSG00000227887, L1CAM, F2RL2, ENSG00000236930, NDUFS5, AC016027.1, LINC01149, AL390254.1, MXI1, CLEC4G, CIROZ, TAF6, AKAP11, MIR4477A, CBX6, CMTM8, ENSG00000184220, ENSG00000128438, MED8,
COL4A6, LOC102723305, BCL6B, ISL2, RTN4RL1, EHF, KRT81, COPG1, AS3MT, AL355310.3, ZNF30, CTNNBIP1, SMARCAL1, TMA7, VPS26A, TLCD3B, AP001269.4, ENSG00000227671, AC139718.2, TAF9, VPS53, M6PR, TCTN3, LOC102724159, DDOST,
HNRNPH1, RNU7-195P, SLC46A1, CAPN15, RN7SL521P, CRTC1, DDX60L, LOC124900430, ENSG00000267446, POU2F3, PREPL, PPP2CA, AC110285.5, DNAAF9, AC069366.2, ENSG00000231265, TLE5, LOC105372705, TESC, DHRS7C, IQCE, VAT1, POLA1, GFM1, AL110115.2,
BMP5, TSPO, ZSCAN2, DDX41, ENSG00000263627, LINC00397, FLYWCH2, SPNS3, ENSG00000264920, ANKRD17, LINC00632, PTGES, ENSG00000260285, ENSG00000237854, KCNH7, ENSG00000237329, GPR148, AC087289.2, PPP1R18, ENSG00000231154, AC020922.4, MUCL1, CDC7, RN7SL509P, KLHDC10,
NETO1, LINC02307, AL031848.1, SQLE-DT, AC015878.2, ENSG00000236172, CYP27C1, UCHL1-DT, PXN-AS1, AP5S1, ENSG00000253395, METTL21A, ABHD14A, AP000911.1, LOC100421674, ZNF778-DT, RNF152, ZACN, ENSG00000272822, SLC38A10, ZNF780B, CENPA, GRM2, SERINC1, OSER1-DT,
TSPOAP1-AS1, HACE1, UQCC5, AC003092.1, FAM131C, EIF5A, RYR2, ACTG1, ENSG00000216378, NMRAL2P, AC026471.4, HAGLR, FAM91A1, COX18, LEKR1, PYCR2, CDCP1, BUD31, LOC101927377, MIR3972, KIF13A, ENSG00000229338, ENSG00000228702, LOC100131496, ERAL1,
AL139246.4, MYRIP, RNU6-1010P, RPL18P11, TTC12-DT, EMC2, DNAJC2, PRR4, NDUFC1, ANGPTL3, POMGNT1, ZNF416, GGTA1, RPL12P45, BRD10, MROH9, ANKRD27, WFDC3, HEATR3, ENSG00000249599, WARS2P1, SAXO4, COL20A1, SEC23B, FOSL1,
PRRG4, ENSG00000269403, LOC105372165, ENSG00000279340, AC010205.1, SPECC1-DT, MRPS11, CENPS, FAM32A, DERL3, DGAT2-DT, THSD7A, SF3B2, SSR2, CEP57L1, SPA17, ENSG00000279602, ENSG00000243995, SLC9A8, PHF12, PRDX4, BRF1, RPL22P19, ZNF236-DT, LRMDA,
LRRC37B, PNPLA3, SARM1, AL157884.2, ZNF439, CAMK2D, PPM1N, LOC105378482, DNAI4, SLC26A1, PTPRZ1, LATS2, LOC644169, ENSG00000241621, SNORD101, DUSP6, KASH5, ENSG00000247844, TACR3, SGPL1, TCEA2, FKBP5, ADAM9, NDUFAB1, PAIP2B,
SIX1, RNA5SP141, DAP-DT, MIR30A, U91324.1, AL589990.1, ZNF674, CHM, ENSG00000261130, TRPV3, CCDC59, ABCA10, MTX2, TMEM50B, LINC01095, LRRC75B, FAM86FP, APOA1, DCP1A, ENSG00000236555, AL606970.1, TLR3, LETM2, CCNH, SF3B6,
RRP36, FTH1, ARL14EPP1, LOC101927708, AC093821.1, LINC02872, RAB40C, AC087749.2, PPFIBP1, TBC1D8B, MIR4276, PRKAG2, PRELID3BP5, TUBA1A, KRT18P55, ENSG00000179277, CCDC13, ENSG00000214659, ABCC4, RNF213, ENSG00000278144, KIAA0319L, ENSG00000177738, ENSG00000281676, ENSG00000226954,
HOXA1, SACK1G, PSMD10, AC011374.1, ENSG00000259709, AL359710.1, RTBDN-AS1, SPMIP8, AF121898.1, TWF2, LARP4B-DT, TOMM20L, ENSG00000267082, RNA5S9, ZNF271P, CCDC122, ZCWPW1, AC010894.3, POLR2K, CASTOR3P, IGHV1-24, SNHG25, MLLT11, ENSG00000248926, AC026202.3,
WDR25, SOWAHB, ENSG00000283156, FAF1, CERS6-AS1, AL133551.1, LOC101929104, ENSG00000272523, DMTN, RNF31, TTC33, CNOT10, R3HDM2-DT, ARHGAP33, SYT5, APOOL, RNU6-826P, USP13, RNU6ATAC32P, ZNF587, AC007663.4, POLR2I, YWHAQ, PLIN3, ATXN1,
DNAJC16, PSMD13, AC073896.4, CCNYL7, GZMM, RNA5SP149, ENSG00000230994, PRR13, AC007938.1, LINC01637, AC008537.4, STK24, CRACR2B, DTX3L, GSKIP, ENSG00000282381, LOX, LDLRAD1, KIF7, AFG3L1P, ENSG00000259661, HEMK2, ENSG00000252139, MYO1H, ENSG00000230882,
EEF1AKMT3, ZNF385D-AS1, FXR2, TAX1BP1-AS1, ZBTB8A, MDP1, ETV3, TMEM39A, QTRT2, LYSMD1, AKR1B10, RTN2, DTWD2, MAK16, ENSG00000245750, DCAF10, CAPN8, MRPS22, DNAJC30, SLC24A4, CLDN18, TCEANC, ZBTB40, LOC105377329, LHX2,
ENSG00000215464, EXOG, ABCC3, MT-TE, LIF-AS2, ENSG00000228293, ANGPT1, GRK3-AS1, ENSG00000231086, AC087301.1, AQP7, ENSG00000228903, RN7SL684P, KCNB1, MIA3, MYCBP2, NUMA1, ENSG00000267278, ENSG00000260483, AC008655.2, IGSF11-AS1, ACO1, DNAH10, EIF2AK2, ZNHIT3,
MPZL3, DCP2, GLDN, RNA5SP42, HEATR5A-DT, TRNT1, INPP5K, ANAPC2, DCTN6, PAF1, CCDC187, MT-ND3, ENSG00000279455, PDCD6IPP1, AC138207.4, SUGCT, TRMT44, TAGLN, COX7B, RNU5A-1, ENSG00000261303, BCRP8, ENSG00000277460, LINC01411, HIC2,
APOH, NUDT16L2P, CDC42, AC107373.2, RNF13, ENSG00000279705, AC007029.1, SFTA2, RNU12, ENSG00000258790, SLC66A1, C3orf18, ENSG00000280530, WEE1, GLYCTK, WNT4, ZNF841, CLDN8, MARK2P19, SNRPD2, RPS15P2, PEX12, IFI44, YJU2B, RRAGC-DT,
MIR4256, POLM, ENSG00000254779, AC087164.1, KIAA0040, FHL2, ENSG00000264575, LNCMB2, PYM1, GPT2, ENSG00000258128, GATAD1, PLEKHN1, LYPD6, PEBP1, ZBTB47, CCDC74B, ENSG00000279453, LOC124904535, RNU6-937P, DIABLO, TP53BP1, BTG3, LINC01233, NADSYN1,
HGSNAT, ENSG00000236773, LINC01283, REG4, S1PR3, TIMM9, SH3BGRL3, PIK3AP1, AC092807.3, RCL1, GPRC5A, CD70, PHLDB2, CCDC121, RMI2, UNC79, CRHR2, ITIH4, ENSG00000244513, LINC01898, DEFB133, MTMR4, CDAN1, ENSG00000233405, ASS1,
ALYREF, GRM6, ENSG00000242162, PARD6G-AS1, SLC26A6, EXOSC4, RNU6-247P, GABPA, WHRN, PDIA6, ERMAP, INSM1, SEC61G-DT, APBB2, PJA1, ZNF426, LOC124904544, NR2F2-AS1, ODAD1, TRAK1, TLL1, LINC02125, ENO1, MYCBPAP, ENSG00000278451,
ENSG00000270024, VAMP2, C6orf136, DENND2A, LINC01876, AL139384.2, AC092168.2, ESRG, SLC26A8, HECTD1, ENSG00000276140, CLDN19, THUMPD1, AC092868.2, ZDHHC11, WASL, CLDN10-AS1, TATDN2, ENSG00000232624, SERPINA10, SLC2A5, SNRNP27, TGS1, ENSG00000254680, LAP3,
ZNF107, KLF7, FBXO48, ZNF506, AL031775.1, ENTPD3, AP000477.1, DHRS12, MIR146B, TRIM13, SMPD1, DNAJB12, CHRNA7, EML5, CSNK1E, CLCF1, TRPC1, CASC3, SATB2-AS1, RBP5, DNAJC8, NUS1, CAPNS1, MARCHF8, ENSG00000178636,
ANKMY1, CCNJL, SLX4IP, SLC6A15, LINC00689, ENSG00000254670, TNS2, PTPRE, POLR3GL, ENSG00000253227, VGLL3, APBB1IP, ENSG00000253920, ITGA11, PSMA3, ENSG00000225727, FUT8, NYNRIN, HBZ, MAT2B, NDUFB1, COX16, ENSG00000259641, SLC25A6, AC006504.7,
BRD1, ENSG00000265907, RNVU1-34, METRN, RNU6-564P, NCALD, ADGRD2, AL365436.2, NXPE2, WNT10A, ITGA2B, ABHD10, LOC124901528, ZNF142, ENSG00000216775, ENSG00000233205, LCLAT1, MIR367, ZKSCAN1, EOLA1, SC5D, ST6GALNAC2, ZBTB21, TUT1, ENSG00000272269,
RPS13P6, ZNF565, CLSTN2, ZNF273, CTPS2, MYORG, CHD9NB, ENSG00000282933, EVI2B, ENSG00000250202, RNA5SP22, TMEM41A, LINC02800, LINC02213, ZCCHC2, HSPA12A, MKI67, CD74, RNF20, PRR15, COX7BP4, ABTB1, PPDPF, ENSG00000244239, TDRKH,
SLC6A17, ZBTB38, AQR, ZNF681, EFNB1, TRGV8, RMP64, RORA-AS1, TSLIG3C, RPTOR, CXCL3, ENSG00000228393, TRPS1, FGF21, TRIOBP, GAREM2, HK2-DT, ENSG00000255864, PTPRC, C22orf42, CRADD, ENSG00000250159, NSRP1, FADS3, LINC01089,
ENSG00000248050, ENSG00000247317, PSMB8-AS1, MTF2, PLK2, ZNF101, HEYL, LY9, IGF2, GREB1, PSMG2, ATP5F1B, KLHL7, BYSL, SCRIB, AC090503.2, POLR3E, DDR1, AL139288.1, AC144831.1, LINC01586, DTNA, ACAP2, PYCR3, LOC105376892,
ZNF880, VPS33A, LNC-RHL1, RNA5SP442, AC010336.3, CD86, AL592146.1, MIR8058, MT1E, DRC10, ENSG00000258650, DUX4L18, KRTCAP2, ENSG00000227946, OR2AT1P, RBMS3, CHCHD7, ATP11C, COX14, ZBTB7B, ZNF444, LOC105379109, CASC2, TRAJ11, PPP2R3B,
DVL2, EMC9, MYB, WSB2, THOC3, RPL17, TNS4, SLFN14, SLAMF7, MT-TM, DBNDD2, USP12, ITGA4, NCEH1, MAP2K2, LINC01856, ENSG00000252337, AC008687.3, LOC124900372, PARPBP, ENSG00000230450, ENSG00000280571, ZNF25-DT, AP001046.1, EMC1-AS1,
CTAGE7P, LINC00922, MAPRE3, RN7SL621P, ZNF460-AS1, SPART, CNGA1, AC027644.3, INTS6-AS1, KDM3B, FAM138B, SLC27A2, RPL37A, IFT70A, MLEC, RNU6-1236P, ENSG00000237922, ENSG00000265008, MSL2, ENSG00000268614, ENSG00000249240, ARHGAP29-AS1, DPY19L2P2, DPP10-AS1, WNT1,
ATP4A, CHLSN, ADPGK, LOC100289518, RNA5SP402, SORBS3, NEU4, PNPLA6, RPL7AP83, B3GALT5-AS1, ENSG00000247699, SLC4A2, ZFYVE19, MT-ND5, SKAP2, UBE2I, SLC5A6, GPC5, INPP5J, FAM86C2P, LOC646548, NUP62CL, ZSWIM3, PRKCSH, AC015912.3,
LOC101928053, ENSG00000258376, UBE4B, ENSG00000245694, CTBP1-DT, BLVRA, WDR87, SLC8A2, PUF60, FBLIM1, AP001469.2, GLO1, ENSG00000257582, HSD17B7, GABARAPL2, DNAH8, CRYBG3, ATP6V0A1, AC242842.1, C1orf146, ESCO1, GPX3, CHROMR, ENSG00000166272, ABCA3,
ENSG00000188459, SNORD26, UBE2D2, METTL6, ENSG00000224888, LOC102724511, ITIH2, ENSG00000279299, DERL2, MSL1, LCT, ZNF443, ENSG00000233008, LOC102724684, STARD9, ACSM4, SWI5, DCSTAMP, SLC25A13, IGHV3-22, ENSG00000273299, H2BC17, ENSG00000248126, ZC3H7B, PCYT2,
RNA5SP166, TRPC6P8, C19orf84, APOC2, SMIM2-AS1, FBXO27, KIF2C, E2F5, ENSG00000267530, HPR, ENSG00000270469, TM9SF3, ENSG00000229325, KNOP1, SNHG10, ACP5, ENSG00000137843, TRAF4, DOLK, RALGAPA1P1, ENSG00000272741, CCN2, STX1A, ENSG00000259489, MTND6P5,
NLRP2, IFITM3, ENSG00000273189, TSPY26P, SPO11, SSTR5-AS1, PTTG1, ACTN3, PSMB10, NECAP1, ETV1, NDRG1, ENO2, ENSG00000279035, KCTD14, ENSG00000228201, RNA5SP420, SNORA17B, UBASH3A, RNU4-75P, NDUFA2, LANCL1, SECTM1, DIP2A-IT1, OAZ3,
RACK1, SH2D2A, MKKS, MED18, IRF5, CHPF2, ENSG00000279044, RIPOR1, AIMP2, TSFM, SYT4, ENSG00000233727, FNDC4, DNAI2, TRGV10, RNA5SP29, RRS1, MIR181B2, LINC01132, CCZ1P1, ACSBG1, STAG3, ENSG00000226390, RHEB, ING2-DT,
TPPP3, ZNF687-AS1, AC123595.1, FTH1P29, SDR16C5, TPI1, IFIT5, NHLH1, PIGO, KLHL11, PHC2, ATF7, MIR762HG, KCTD11, RBM47, SACK1H, PSG8, RGP1, ENSG00000257221, MMS19, RBM25, ODC1, BNIP3, CCDC150, ENSG00000213148,
ENSG00000248740, AC144450.1, TECR, BPTF, SLFN12L, SKIC2, SPMIP3, C2orf72, RN7SL431P, ENSG00000269921, RNU4-30P, CPEB2-DT, PRKAA2, DUSP7, AC104472.1, AL596094.1, AL138966.2, MIR4482, ENSG00000251164, LMBRD1, PPL, TTC4, SMIM35, BBS9, ZSWIM4,
ABALON, EXTL2, ATP5F1A, ENSG00000254275, CYP27A1, CCDC126, PPP2R3A, LOC101928782, PEX16, C6orf47, POLE3, HES7, MTCL1, CKMT2-AS1, ENSG00000272865, SMAD1, METTL15, LLPH, DUSP5, ENSG00000270562, LINC01410, MYO1F, LINC00941, H2BC15, SNW1,
FAIM2, CFAP184-OT1, ARHGAP29, ENSG00000232532, AC022613.2, SLC35A4, ENSG00000265099, RABIF, ZBTB3, ARL15, TMEM125, SEC11C, KANK1, WDR59, AC010542.2, TDH, ENSG00000259053, PRRT3, SLC16A4, CYGB, FUS, NRL, AL512274.1, ZNF768, PNPLA5,
NDUFA6-DT, CYP2U1, TCAF1, LOC124900316, SLC2A1-DT, RPP38, ANKRD42-DT, SPIN1, EFCAB11, ZC3H7A, PKD1, ENSG00000233872, RPS21, PABPC5-AS1, SLC4A7, AC107021.1, RNA5SP443, ENSG00000254103, PEDS1, AL390066.1, MIR3928, LOC124904882, LOC124906209, ZNF484, USP41P,
RPS5P5, SH3RF1, ARMCX2, ENSG00000215237, EIF3I, ASB7, ATG10, MIR22HG, DPH6-DT, ZC3H18, ALG2, ENSG00000265342, NR1H4, TTC7B-AS2, NSUN7, MAN1B1-DT, HOXB-AS3, NEDD4L, ACBD3, LOC101927495, ENSG00000270495, APOL4, ABHD2, GSTA4, GGPS1,
TM6SF1, NAV2-AS3, UTP25, CFHR1, SMG6, AF213884.3, ENSG00000206549, PGM2, SEC16A, DCUN1D1, CD99P1, ZNF528-AS1, TENT5C-DT, TIPE1, DENND4C, TFCP2L1, ABHD12, SUN2, CLDN23, EDC3, ZC3H11A, OOEP, SLC31A2, FAM167A-AS1, YIPF2,
ATP1B3, CPOX, ENSG00000252211, DCAF16, ATG16L1, WDR45B, TEF, EP300-AS1, ZNF280C, LRSAM1, MSX2, SGO2, ENSG00000279048, RNY1P10, LIX1L, H3C6, ENSG00000233854, PRPF31, ENSG00000280351, HAUS7, ART5, ZFP28-DT, ENTPD6, ENSG00000272657, MED25,
ZNF135, CAMTA2, PROSER3, SLC9A2, YTHDF1, AC108865.1, SHISAL2A, AC004839.2, DKK3, GATM, MRPS6, ARL3, AC091173.1, PSMB4, RPL38, PRMT6, RAP1GAP, ENSG00000213956, NCKIPSD, HTATSF1, RPL26P8, EIF4G2, GNG5, MT3, TRIM45,
HSPA5-DT, ENSG00000259108, SMARCD3, TNFSF12-TNFSF13, ENSG00000227262, ENSG00000224066, DFFB, ZBTB24, ENSG00000261549, PSMD1, RPL7P17, UNC5C, INHBC, ASH2LP3, CAMK2B, INSM2, MIR148B, TXNRD1, TMEM191C, ITM2B, LINC01353, ENSG00000267552, LINC01229, CKLF-CMTM1, ANO7,
ZNF274, HOOK2, LOC107984948, RPL13A, SLC37A2, SELENOO, SEPTIN4-AS1, ENSG00000266865, TNFSF10, LRRC8E, RPS15AP1, ENSG00000254762, SMURF1, AAK1, ENSG00000265451, HIF1A-AS3, CHCHD3, PAPLN, FKBP1B, ENSG00000214347, TMEM216, PARLP2, SEPTIN2, DTX4, SNORD104,
ADGRL1-AS1, LIPT2-AS1, NMNAT1, BCAS2, HOXC5, AC004803.1, FAM221A, ACTL11P, NAXE, ZMYM6, NUCB1, CFAP20DC, VTI1A, SNORA24B, ZNF56P, THOC2, ENSG00000223745, ENSG00000236474, ZNF618, RNF216, PHF1, PSPH, MIR4512, CFAP144, ACLY,
LINC00708, TRAV17, SF3A2, ENSG00000259595, LARP1B, REM2, SAYSD1, SLC10A6, AMOTL2, SPOCD1, AP003059.2, TEX26, LPAR5, CDK5R1, TMSB4X, MIR6077, RAVER1, RPL3L, MTOR, LINC00426, CIDECP2, SPTY2D1, TPTEP1, IKBKB, CDC42BPG,
TBILA, ENSG00000224933, SNAI3-AS1, SPINDOC, LELP1, TIMP3, ZNF208, FSTL4, AC096536.2, PSKH1, LARGE2, AC016526.4, ENSG00000259319, ENSG00000226668, AL133230.1, DNAH9, FAM171B, HMGB3, SYT7, AC093512.1, AL590787.1, C1orf159, PTGES2-DT, MEPE, RNU4-50P,
MAP6, UBQLN1, MIER3, ENSG00000220412, RPL21P65, RETREG2, ISG20, SNHG31, GON7, AC009522.1, ADRA2A, PPP1R12C, ENSG00000258038, SIRT5, LCE4A, VPS16, BORCS7, RNY1P1, IL17C, CDCA4P1, KIF1C, TLCD4-RWDD3, TRBV30, PCDHGA3, PDK3,
PSAP, AC026401.2, UEVLD, ZXDA, ACSBG2, BRPF1, PTGES2, FASTKD5, KDM5B, AC105094.1, MORF4L2, AL354707.1, ENSG00000229766, GADD45G, PTPRJ, ENSG00000233797, CSGALNACT1, MCM2, GAS7, CHKB, ANKRD13C-DT, ZNF850-DT, KIT, APPL1, HMGN4,
ARHGEF2, ZNF529, AC005154.4, NAA80, ENSG00000253445, DUSP19, GPBP1, SLC1A5, ENSG00000231304, PLOD3, CYP46A1, PEA15, EGLN1, ENPP3, AL389889.1, FGG, AC006157.1, EIF2S2, FRG1-DT, CFAP97, CFAP53, RNU6-973P, EMC4, NUP62, DNAJA4,
WDR64, BRIP1, NPM1P48, RN7SL262P, MYO1D, ATL1, SH2B3, TOR1AIP2, BX927359.1, PROS1, GJD2, DGCR2, CACNB1, CYSTM1, AAMDC, ENSG00000224680, DYNC2I1, ACTG1P16, TMEM219, SLC35F5, UBTF, ENSG00000253428, TIMM13, USP8, MTERF1,
TGFBR3L, WDR26, RPL7AP77, TOMM70, PCDHGB1, FECH, AL355075.4, INTS3, AC124283.1, NIT1, ENSG00000257355, NFAT5, AL139420.2, AC026316.2, LINC01018, HSPB6, NFU1, SOCS2-AS1, ROR1, ENSG00000260815, SMG1P3, CCDC180, AL022313.2, SAMHD1, REPIN1,
ENSG00000280161, ENSG00000257954, NRF1, ZNF473-AS1, AL354956.1, ENSG00000267375, ZBTB32, MTFR2, ICAM5, ERRFI1, ATP1A1, ZSCAN20, MTMR9LP, FBXO9, ACTA2, LRRC45, LINC01569, PTPN23, KIAA1328, TMEM94, ENSG00000259474, ENSG00000229917, CA8, RNA5SP194, AC083900.1,
ENSG00000230647, RSPH1-DT, ARHGEF2-AS2, GPATCH3, SPDYC, PMF1-BGLAP, MIR6815, AC010997.3, CRELD1, C9orf40, AC119427.1, MIDN, GLRB, WDR35, JAKMIP1-DT, CCDC22, ENSG00000274775, CNDP2, CLDND2, CCDC27, SEPTIN7P9, ENSG00000228141, RNY3P2, MLXIP, THPO,
FAM174A, SMS, GFI1B, SMIM9, UNC93B8, ENSG00000269749, SNORA6, BUD13, CCDC24, LOC101929408, CDC45, SPEF1, CT83, LOC100128833, SPEF2, KIF26B, ACVR1, LINC02033, WDR13, RAMP1, ENSG00000263809, MILIP, RRP1B, UMOD, MIR4799,
AL392046.1, PLEKHA1, AC145207.1, RNU6-8, DEUP1, FLJ46284, ZNF674-AS1, SGK1, SLC66A1LP, RPS2P35, SGTA, CDCA7L, CDKL5, UBE2M, CARD16, SLC30A10, ITPK1-AS1, LARP6, MATCAP2, AC012181.1, ENSG00000244627, DENND5B, PANX2, ENKD1, ENSG00000279964,
S100Z, RNA5SP248, CTSS, ENSG00000254909, LMO7-AS1, ENSG00000272556, TBC1D10B, HINT2, RNF7, SLCO1B1, C4orf54, DIO2, PROKR2, ENSG00000229401, AL132857.1, TNFRSF4, ENSG00000262001, UFL1, AP000282.1, HPCAL4, GABBR1, RNF115, RN7SL553P, RNU6-302P, SNCAIP-AS3,
DDIT4-AS1, ENSG00000267640, NMU, STAMBPL1, CD40, BNIP3L, CUTA, IFIH1, ENSG00000278200, AL360012.1, AC005618.3, MFNG, RADIL, AC003991.1, MIR1915, TFF1, TIGD5, TINF2, ENSG00000233529, COMMD1, FNDC11, AC133919.2, KLF3, ABCC8, NEK3,
KIF23-AS1, CEP128, KMT5A, NDUFS8, ARGLU1, RGS16, AC020765.2, PPP4R2, SLC35A3, SUMO1, BRSK1, LOC102723566, DLG2, ABL2, LRP5L, BTK, KDELR3, ENSG00000260976, AC007493.2, ENSG00000261514, ZFHX2, ENSG00000223473, CTDSPL, CYP1B1, DEXI,
SIRT2, ZNG1E, ZNF267, RNU6-1099P, DECR2, ZCRB1, YTHDC2, LINC02241, PSME1, AC012615.4, ENSG00000260493, INKA2, MYO3A, IL36RN, AMDHD2, DDI2, PBX2, NNAT, LY86, DPP9, BSPRY, MAN1B1, IFI30, LOC102724877, NFIA-AS1,
LOC101927657, LOC101929269, ENDOV, RPS26P21, RNASET2, YIF1B, MIR3181, C2, PACRG-AS1, RPS3AP11, RNF214, AL359636.1, AC087392.5, MEGF9, SLX4, SFTPA2, STOML1, ENSG00000228045, BTF3, NGF, CCDC154, ENSG00000251284, RAB33B, LOC105369167, TNFAIP3,
PSMB3, ENSG00000259054, RBPMS-AS1, G2E3, IFT46, COL6A4P1, SPRYD3, DEPDC5, KARS1, SETD6, SMARCC2, RAB8A, KXD1, UQCR10, ZSCAN5A-AS1, CAGE1, CHCHD5, ARPIN, LCT-AS1, ENSG00000226683, TCHP, LINC01815, BCAS1, AC002368.1, MRPS18A,
ENSG00000242814, MIR3178, GARIN5A, AC069120.1, AC245014.3, UST, ADAMTS14, RASGRP3, ENSG00000259699, AL009181.1, CLDN4, TBP, ENSG00000261427, MPP2, MIR635, LOC124905716, FBXW5, AC103724.3, RN7SL37P, YPEL5, SPRED3, STRN, LINC00921, OTULINL, APC,
ENSG00000279809, GPR75-ASB3, PLA2G4F, RRM1, RPL5P24, ENSG00000230641, ENSG00000229365, RDH8, MIEF1, MICALL1, ENSG00000280097, LZTS1, AC005537.1, ENSG00000164393, INSIG2, XAF1, SLC6A14, ZNF320, NFRKB, ENSG00000199730, SH3PXD2A, RAB11FIP3, VDAC1P13, STXBP2, ENSG00000228175,
HLA-DRA, AL583810.1, ENSG00000249590, CALCA, GRB10, RBM42, MGAT2, ELF3, PBX4, CLIC4, ENSG00000244265, GSTM1, CMIP, EP400P1, AP4B1, ENSG00000232022, PHLDA1, MCFD2-AS1, GOLGA6L7, GMNN, PHYHD1, GATA3, GPR65, ENSG00000254537
